DNAJC7 (Homo sapiens): relations recorded in curated interaction databases

DNAJC7 interacts with ABCE1 (BioGRID) [PMID 25659154]; ABHD15 (BioGRID) [PMID 33961781]; ADCK2 (IntAct/BioGRID) [PMID 32707033]; ADCY9 (BioGRID) [PMID 33957083]; AFG3L2 (BioGRID) [PMID 33957083]; AIMP2 (BioGRID) [PMID 35546148]; AKAP1 (BioGRID) [PMID 32877691, 34079125]; AKAP8L (BioGRID) [PMID 35271311]; ALDH1B1 (BioGRID) [PMID 35831314]; ALDH3A2 (BioGRID) [PMID 33957083]; ALDH9A1 (BioGRID) [PMID 33957083]; AMBRA1 (BioGRID) [PMID 30166453]; ANAPC2 (BioGRID) [PMID 34079125]; ANXA2 (BioGRID) [PMID 35831314]; APAF1 (BioGRID) [PMID 33957083]; APEH (BioGRID) [PMID 33957083]; APOBEC3B (BioGRID) [PMID 34004371]; AR (BioGRID) [PMID 20661446]; ARHGAP1 (BioGRID) [PMID 33957083]; ASCC3 (BioGRID) [PMID 33957083, 33961781]; ASNS (BioGRID) [PMID 33957083]; ATF1 (BioGRID) [PMID 26344197]; ATG2A (IntAct/BioGRID) [PMID 20562859]; ATM (BioGRID) [PMID 33957083]; ATXN10 (BioGRID) [PMID 33957083].
DNAJC7 interacts with ATXN3 (BioGRID) [PMID 30455355]; BAG2 (IntAct/BioGRID) [PMID 25036637, 26496610, 33957083, 33961781, 35271311]; BAG4 (IntAct/BioGRID) [PMID 25036637, 35271311]; BAG5 (BioGRID) [PMID 32850835, 33957083, 35271311]; BAP1 (BioGRID) [PMID 35446349]; BBS10 (IntAct/BioGRID) [PMID 28514442, 33961781]; BBS7 (BioGRID) [PMID 33957083]; BIRC3 (BioGRID) [PMID 30948266]; BLTP2 (IntAct/BioGRID) [PMID 26496610, 28514442, 33961781]; BRCA2 (BioGRID) [PMID 35271311]; BRD2 (BioGRID) [PMID 35271311]; BRD4 (BioGRID) [PMID 32416067]; BRD7 (BioGRID) [PMID 30940648]; BTG3 (IntAct) [PMID 35914814]; BUB1B (BioGRID) [PMID 33957083]; C2CD5 (BioGRID) [PMID 33957083]; C5orf34 (IntAct/BioGRID) [PMID 28514442, 33957083, 33961781]; CACYBP (BioGRID) [PMID 33957083]; CAD (IntAct/BioGRID) [PMID 26496610, 33957083]; CAMKK2 (BioGRID) [PMID 33957083]; CASP8 (BIND) [PMID 16179924]; CCNF (BioGRID) [PMID 33729478, 36114006]; CCT3 (IntAct/BioGRID) [PMID 26496610]; CDC123 (BioGRID) [PMID 33957083]; CDC37 (IntAct/BioGRID) [PMID 25036637].
DNAJC7 interacts with CDC42BPA (BioGRID) [PMID 33957083]; CDK5RAP2 (BioGRID) [PMID 33957083]; CFTR (IntAct) [PMID 26618866, 36012204]; CHCHD3 (BioGRID) [PMID 33957083]; CIC (BioGRID) [PMID 29844126]; CLEC16A (BioGRID) [PMID 36538041]; CLINT1 (IntAct/BioGRID) [PMID 26496610, 35271311]; CLTA (IntAct/BioGRID) [PMID 26496610, 33957083]; CLTC (IntAct/BioGRID) [PMID 26496610, 33957083, 35831314]; CLU (IntAct) [PMID 31413325]; CLUH (BioGRID) [PMID 33957083]; CNDP2 (BioGRID) [PMID 33957083]; CPS1 (IntAct/BioGRID) [PMID 26496610]; CRY1 (IntAct) [PMID 23133559]; CRY2 (BioGRID) [PMID 25756610]; CST1 (BioGRID) [PMID 36369321]; CTC1 (IntAct/BioGRID) [PMID 28514442, 33961781]; CTSD (BIND) [PMID 16179924]; CUL3 (IntAct/BioGRID) [PMID 21145461, 35563538]; CUL7 (BioGRID) [PMID 24711643]; DCTN4 (BioGRID) [PMID 28718761]; DDB1 (BioGRID) [PMID 33957083]; DDHD2 (BioGRID) [PMID 33957083]; DDRGK1 (BioGRID) [PMID 33957083]; DDX60 (IntAct/BioGRID) [PMID 30833792].
DNAJC7 interacts with DET1 (BioGRID) [PMID 37689310]; DHFR2 (BioGRID) [PMID 34079125]; DIP2A (BioGRID) [PMID 33957083]; DISC1 (IntAct/BioGRID) [PMID 17043677, 31413325]; DLST (BioGRID) [PMID 33957083]; DMXL1 (BioGRID) [PMID 33957083]; DMXL2 (BioGRID) [PMID 33957083]; DNA2 (IntAct/BioGRID) [PMID 28514442, 33957083, 33961781]; DNAJA1 (BioGRID) [PMID 33957083]; DNAJA2 (BioGRID) [PMID 33957083, 35271311]; DNAJA4 (BioGRID) [PMID 33957083]; DNAJB1 (IntAct/BioGRID) [PMID 26496610, 33957083, 35271311]; DNAJB12 (BioGRID) [PMID 33957083, 35271311]; DNAJB14 (BioGRID) [PMID 33957083]; DNAJB2 (BioGRID) [PMID 33957083]; DNAJB3 (BioGRID) [PMID 33957083]; DNAJB4 (IntAct/BioGRID) [PMID 26496610]; DNAJB5 (BioGRID) [PMID 33957083]; DNAJB6 (BioGRID) [PMID 33957083]; DNAJB7 (BioGRID) [PMID 33957083]; DNAJB8 (BioGRID) [PMID 33957083]; DNAJC11 (BioGRID) [PMID 33957083]; DNAJC12 (BioGRID) [PMID 33957083]; DNAJC16 (BioGRID) [PMID 33957083]; DNAJC18 (BioGRID) [PMID 33957083].
DNAJC7 interacts with DNAJC3 (BioGRID) [PMID 33957083]; DNAJC5 (BioGRID) [PMID 33957083]; DNAJC5B (BioGRID) [PMID 33957083]; DNM1L (BioGRID) [PMID 35831314]; DPP9 (BioGRID) [PMID 33957083]; DSN1 (BioGRID) [PMID 35271311]; DYNC1I1 (BioGRID) [PMID 28718761]; DYNC2H1 (BioGRID) [PMID 33957083]; DYRK1A (BioGRID) [PMID 31024071]; ECD (BioGRID) [PMID 35271311]; EDRF1 (BioGRID) [PMID 33957083]; EEF1G (BioGRID) [PMID 33961781]; EGFR (BioGRID) [PMID 25754235]; EGLN3 (BioGRID) [PMID 26972000]; EHD4 (BioGRID) [PMID 33957083]; EIF2S3 (IntAct/BioGRID) [PMID 26496610, 33957083]; ELAC2 (BioGRID) [PMID 33957083, 35271311]; EML5 (IntAct/BioGRID) [PMID 28514442, 33961781]; ENDOG (BioGRID) [PMID 33957083]; ENTR1 (BioGRID) [PMID 29395067]; ESPL1 (IntAct/BioGRID) [PMID 28514442, 33957083, 33961781]; ESR1 (BioGRID) [PMID 27483141]; ETFA (BioGRID) [PMID 33957083]; ETFB (BioGRID) [PMID 33957083]; EVC2 (IntAct/BioGRID) [PMID 26638075].
DNAJC7 interacts with FAAP20 (BioGRID) [PMID 33957083]; FAM98A (BioGRID) [PMID 33957083]; FANCB (IntAct/BioGRID) [PMID 28514442, 33961781]; FAS (BioGRID) [PMID 34917906]; FASN (IntAct/BioGRID) [PMID 26496610]; FBXO25 (BioGRID) [PMID 20473970]; FBXW11 (BioGRID) [PMID 25515538]; FBXW5 (BioGRID) [PMID 37689310]; FGFR4 (IntAct/BioGRID) [PMID 35384245]; FUNDC2 (IntAct/BioGRID) [PMID 28514442]; FUS (BioGRID) [PMID 26344197]; FZR1 (BioGRID) [PMID 33306668]; G6PD (BioGRID) [PMID 35831314]; GAPDH (BioGRID) [PMID 35831314]; GART (IntAct/BioGRID) [PMID 26496610, 35831314]; GNAS (IntAct/BioGRID) [PMID 26496610, 33957083]; GNB2 (IntAct) [PMID 25036637]; GNB5 (IntAct) [PMID 25036637]; GRAMD1A (BioGRID) [PMID 33957083]; GREB1 (IntAct/BioGRID) [PMID 28514442, 33961781]; GRK6 (IntAct/BioGRID) [PMID 32707033]; GTF3C2 (BioGRID) [PMID 33957083]; H1-4 (BioGRID) [PMID 35831314]; HAX1 (BioGRID) [PMID 32877691]; HERC2 (BioGRID) [PMID 33957083].
DNAJC7 interacts with HERC4 (IntAct/BioGRID) [PMID 26496610]; HERC5 (BioGRID) [PMID 33957083]; HEXIM1 (BioGRID) [PMID 29845934]; HIF1AN (BioGRID) [PMID 26972000]; HNRNPD (BioGRID) [PMID 26344197]; HNRNPH1 (BioGRID) [PMID 26760575]; HPSE (IntAct/BioGRID) [PMID 30833792]; HSP90AA1 (BioGRID/HPRD) [PMID 12853476, 15189447, 18620420, 19875381, 20661446, 35053380 and 1 more]; HSP90AB1 (IntAct/BioGRID) [PMID 26496610, 35831314, 36114006]; HSP90AB2P (BioGRID) [PMID 35271311]; HSPA1A (IntAct/BioGRID) [PMID 12853476, 26496610, 32687490, 33957083, 35271311]; HSPA1B (BioGRID) [PMID 12853476, 26496610, 32687490, 33957083, 35271311]; HSPA1L (IntAct/BioGRID) [PMID 25036637, 33957083, 35271311]; HSPA2 (IntAct/BioGRID) [PMID 26496610, 33957083, 35271311]; HSPA4 (BioGRID) [PMID 18620420, 20661446, 26344197, 33957083, 35271311]; HSPA4L (BioGRID) [PMID 35271311]; HSPA5 (BioGRID) [PMID 26344197, 35271311]; HSPA6 (BioGRID) [PMID 33957083]; HSPA7 (BioGRID) [PMID 12853476, 26496610, 32687490, 33957083, 35271311]; HSPA8 (IntAct/BioGRID) [PMID 10567422, 25864199, 26496610, 27684187, 29568061, 32687490 and 3 more]; HSPBP1 (BioGRID) [PMID 33957083]; HSPD1 (BioGRID) [PMID 35831314]; HSPH1 (BioGRID) [PMID 33957083, 35831314]; HUS1 (BIND/BioGRID/HPRD) [PMID 11573955]; HYOU1 (BioGRID) [PMID 26344197].
DNAJC7 interacts with IARS2 (BioGRID) [PMID 33957083]; IFT122 (IntAct/BioGRID) [PMID 26496610, 28514442, 33957083, 33961781]; IFT140 (IntAct/BioGRID) [PMID 28514442, 33961781]; IFT172 (IntAct/BioGRID) [PMID 28514442, 33961781]; IFT56 (BioGRID) [PMID 33957083]; IFT70A (BioGRID) [PMID 33957083]; IFT81 (BioGRID) [PMID 33957083]; IMMP1L (IntAct/BioGRID) [PMID 31617661]; IPO4 (BioGRID) [PMID 33957083]; IQSEC1 (BioGRID) [PMID 35271311]; IRAK1 (IntAct/BioGRID) [PMID 32707033]; ITGA4 (BioGRID) [PMID 22623428]; ITPR3 (BioGRID) [PMID 33957083]; JUN (IntAct) [PMID 25609649]; KBTBD4 (BioGRID) [PMID 35379950]; KCNE3 (BioGRID) [PMID 33961781]; KCNK3 (IntAct) [PMID 36012204]; KIAA0753 (IntAct/BioGRID) [PMID 26638075]; KIF20B (IntAct/BioGRID) [PMID 28514442]; KNL1 (BioGRID) [PMID 35271311]; L3MBTL2 (BioGRID) [PMID 33957083]; LAMA1 (IntAct/BioGRID) [PMID 26496610]; LAMTOR1 (BioGRID) [PMID 34079125]; LAS1L (BioGRID) [PMID 33957083]; LATS2 (IntAct/BioGRID) [PMID 32707033].
DNAJC7 interacts with LCK (BioGRID) [PMID 34079125]; LCMT2 (IntAct/BioGRID) [PMID 28514442, 33957083, 33961781]; LCOR (IntAct) [PMID 35914814]; LLGL1 (BioGRID) [PMID 33957083]; LMAN1 (BioGRID) [PMID 22337587, 34079125]; LMBR1L (BioGRID) [PMID 31073040]; LRRK2 (IntAct) [PMID 31046837]; LRWD1 (IntAct/BioGRID) [PMID 28514442, 33961781]; LSS (BioGRID) [PMID 33957083, 33961781]; MAP1LC3A (IntAct) [PMID 20562859]; MAP1LC3B (BioGRID) [PMID 33545068]; MAP3K21 (BioGRID) [PMID 35271311]; MAP3K3 (IntAct) [PMID 14743216]; MAPK6 (IntAct/BioGRID) [PMID 26972000]; MARCHF5 (BioGRID) [PMID 34747980]; MAU2 (IntAct/BioGRID) [PMID 26496610]; MCCC2 (BioGRID) [PMID 35831314]; MCM2 (BioGRID) [PMID 25963833]; MCMBP (BioGRID) [PMID 33957083]; MDN1 (BioGRID) [PMID 33957083]; MED16 (IntAct/BioGRID) [PMID 28514442, 33961781]; METTL3 (IntAct/BioGRID) [PMID 29507755]; MIS12 (BioGRID) [PMID 35271311]; MISP (IntAct/BioGRID) [PMID 26496610]; MKNK1 (IntAct/BioGRID) [PMID 20936779].
DNAJC7 interacts with MKS1 (IntAct/BioGRID) [PMID 26638075]; MLF2 (IntAct/BioGRID) [PMID 25036637, 33957083]; MOB3C (BioGRID) [PMID 37536630]; MOCOS (IntAct/BioGRID) [PMID 28514442, 33961781]; MTCH1 (BioGRID) [PMID 32877691]; MTCH2 (BioGRID) [PMID 32877691]; MTHFD1 (BioGRID) [PMID 35831314]; MTO1 (IntAct/BioGRID) [PMID 28514442, 33961781]; MTR (BioGRID) [PMID 33957083]; MYC (BioGRID) [PMID 36424410]; NAA50 (BioGRID) [PMID 26344197]; NAE1 (BioGRID) [PMID 33957083]; NBEAL2 (IntAct) [PMID 29187380]; NCAPG2 (BioGRID) [PMID 33957083]; NCDN (BioGRID) [PMID 33957083]; NDC80 (BioGRID) [PMID 35271311]; NEK8 (IntAct/BioGRID) [PMID 32707033]; NEURL4 (IntAct/BioGRID) [PMID 28514442, 29426014, 33957083, 33961781]; NF1 (HPRD) [PMID 8836031]; NFATC1 (BioGRID) [PMID 27637333]; NFKB1 (IntAct) [PMID 25609649]; NHLRC2 (BioGRID) [PMID 31594818]; NMRAL1 (BioGRID) [PMID 31796584]; NOL9 (BioGRID) [PMID 33957083]; NOS2 (BioGRID) [PMID 23438482].
DNAJC7 interacts with NPAS1 (BioGRID) [PMID 33961781]; NPHP1 (IntAct/BioGRID) [PMID 28514442, 33961781]; NPHP4 (IntAct/BioGRID) [PMID 26638075, 28514442, 33961781]; NR1I2 (BioGRID) [PMID 35053380]; NR3C1 (BioGRID) [PMID 20661446]; NR3C2 (BioGRID) [PMID 20661446]; NRDC (BioGRID) [PMID 22863883]; NTRK1 (IntAct/BioGRID) [PMID 25921289, 35384245]; NUDT19 (BioGRID) [PMID 33957083]; NUP155 (BioGRID) [PMID 33957083]; OBI1 (BioGRID) [PMID 35271311]; OBSL1 (BioGRID) [PMID 33957083]; OCRL (BioGRID) [PMID 33961781]; OFD1 (IntAct/BioGRID) [PMID 26496610, 26638075]; OGT (BioGRID) [PMID 32994395]; OTUB1 (IntAct/BioGRID) [PMID 26752685]; PABPC4 (BioGRID) [PMID 35831314]; PANK4 (BioGRID) [PMID 33957083]; PAPSS2 (BioGRID) [PMID 35831314]; PCNT (BioGRID) [PMID 33957083]; PEG10 (BioGRID) [PMID 33957083]; PFAS (IntAct/BioGRID) [PMID 26496610, 33957083]; PFKFB3 (IntAct/BioGRID) [PMID 30833792]; PFKL (BioGRID) [PMID 35831314]; PFKM (BioGRID) [PMID 33957083].
DNAJC7 interacts with PFKP (BioGRID) [PMID 33957083]; PGD (BioGRID) [PMID 33957083]; PGR (BioGRID) [PMID 18620420, 20661446]; PHB1 (BioGRID) [PMID 27025967]; PI4KA (BioGRID) [PMID 33957083]; PIK3C2A (BioGRID) [PMID 33957083]; PIK3R2 (BioGRID) [PMID 33957083]; PINK1 (BioGRID) [PMID 31300519]; PLD2 (IntAct/BioGRID) [PMID 28514442, 33961781, 35007762]; PLD5 (BioGRID) [PMID 35007762]; PLEKHA4 (BioGRID) [PMID 31091453]; PLOD1 (BioGRID) [PMID 35831314]; PLS3 (BioGRID) [PMID 35831314]; PMAIP1 (BioGRID) [PMID 32913203]; PNPLA5 (BioGRID) [PMID 33961781]; POLD1 (BioGRID) [PMID 33957083]; POLE (IntAct/BioGRID) [PMID 28514442, 33957083, 33961781]; POLE2 (IntAct/BioGRID) [PMID 28514442, 33957083, 33961781]; POLR1C (BioGRID) [PMID 33957083]; POLR2B (IntAct/BioGRID) [PMID 26496610, 33957083, 35271311]; PPARG (BioGRID) [PMID 30699358]; PPEF1 (IntAct/BioGRID) [PMID 28330616]; PREP (BioGRID) [PMID 35831314]; PRKACG (IntAct/BioGRID) [PMID 32707033]; PRKDC (IntAct/BioGRID) [PMID 26496610].
DNAJC7 interacts with PRKN (BioGRID) [PMID 32929329, 35256949, 35509820, 35987950]; PRMT1 (BioGRID) [PMID 34728620]; PRNP (BioGRID) [PMID 36543142]; PRPF8 (BioGRID) [PMID 28515276]; PSEN1 (IntAct/BioGRID) [PMID 25959826]; PSKH2 (IntAct/BioGRID) [PMID 32707033]; PSMA7 (BioGRID) [PMID 33957083]; PSMB2 (BioGRID) [PMID 33957083]; PSMD2 (IntAct) [PMID 25036637]; PSME1 (BioGRID) [PMID 35831314]; PTGES3 (BioGRID) [PMID 20661446]; PTPN18 (IntAct/BioGRID) [PMID 27880917]; PWP2 (IntAct/BioGRID) [PMID 28514442, 33961781]; PYCR2 (BioGRID) [PMID 33957083]; PYHIN1 (IntAct/BioGRID) [PMID 25665578]; RAB1A (BioGRID) [PMID 35831314]; RAD1 (BIND/BioGRID/HPRD) [PMID 11573955]; RAD9A (BIND/BioGRID/HPRD) [PMID 11573955]; RADX (BioGRID) [PMID 35271311]; RAN (BioGRID) [PMID 35831314]; RECQL4 (BioGRID) [PMID 29229926]; RIN3 (IntAct/BioGRID) [PMID 32552912]; RIPK4 (IntAct/BioGRID) [PMID 26972000]; RNF43 (BioGRID) [PMID 35676246]; RNF5 (IntAct/BioGRID) [PMID 26496610].
DNAJC7 interacts with RPAP1 (BioGRID) [PMID 33957083]; RPGR (IntAct/BioGRID) [PMID 26638075]; RPS6KB2 (BioGRID) [PMID 25324306]; RRM1 (BioGRID) [PMID 33957083, 35831314]; RSPH1 (IntAct) [PMID 35914814]; RUFY1 (BioGRID) [PMID 36282215]; SACS (BioGRID) [PMID 33957083]; SAMM50 (BioGRID) [PMID 32877691]; SARS1 (BioGRID) [PMID 33957083]; SBF1 (BioGRID) [PMID 33957083]; SCLT1 (IntAct/BioGRID) [PMID 26638075]; SEC16A (BioGRID) [PMID 35271311]; SEC22B (BioGRID) [PMID 33957083]; SEC24C (BioGRID) [PMID 33957083]; SERPINH1 (BioGRID) [PMID 35831314]; SFN (BioGRID) [PMID 35831314]; SKIC3 (BioGRID) [PMID 33957083]; SLC16A11 (IntAct) [PMID 28666119]; SMAD2 (BIND/IntAct/BioGRID/HPRD) [PMID 15231748]; SMAD9 (BIND/IntAct/BioGRID/HPRD) [PMID 15231748]; SMARCC1 (BioGRID) [PMID 35831314]; SMG8 (IntAct/BioGRID) [PMID 28514442, 33961781]; SMPD4 (BioGRID) [PMID 33957083]; SMURF1 (BIND/HPRD) [PMID 15761153]; SNW1 (BioGRID) [PMID 35831314].
DNAJC7 interacts with SPC25 (BioGRID) [PMID 35271311]; SPG11 (IntAct/BioGRID) [PMID 33957083]; SPOCK2 (BIND) [PMID 11573955]; SPRTN (BioGRID) [PMID 23254330]; ST13 (BioGRID) [PMID 33957083, 35271311]; STAU1 (BioGRID) [PMID 30948266]; STIP1 (IntAct/BioGRID) [PMID 26496610, 33239621, 33957083, 35271311]; STUB1 (IntAct/BioGRID) [PMID 26496610, 33957083, 35271311]; SUGT1 (BioGRID) [PMID 33957083, 35271311]; SURF4 (BioGRID) [PMID 33957083]; SVIL (IntAct/BioGRID) [PMID 26496610]; SYNPO (IntAct/BioGRID) [PMID 26496610]; TAB1 (IntAct) [PMID 14743216]; TANGO6 (BioGRID) [PMID 35271311]; TARS1 (BioGRID) [PMID 33957083]; TARS2 (BioGRID) [PMID 33957083]; TDRD3 (BioGRID) [PMID 29395067]; TDRD9 (IntAct/BioGRID) [PMID 26496610]; TELO2 (BioGRID) [PMID 33957083]; TIPARP (BioGRID) [PMID 35439318]; TLE2 (BioGRID) [PMID 37689310]; TMPRSS4 (BioGRID) [PMID 34709727]; TOMM34 (BioGRID) [PMID 26344197]; TP53 (IntAct/BioGRID) [PMID 23261415, 33961781, 34591612, 34591642, 35140242]; TP53BP1 (BioGRID) [PMID 22990118].
DNAJC7 interacts with TPM1 (BioGRID) [PMID 22863883]; TRIM25 (BioGRID) [PMID 33957083]; TRIM27 (BioGRID) [PMID 33957083]; TRIM32 (IntAct/BioGRID) [PMID 26496610]; TRIM67 (BioGRID) [PMID 36215168]; TTC1 (BioGRID) [PMID 33957083]; TTC3 (BioGRID) [PMID 33957083]; TTLL5 (BioGRID) [PMID 33957083]; TUBA1A (IntAct) [PMID 27291054]; TUBA8 (BioGRID) [PMID 35271311]; TUBB3 (IntAct) [PMID 27291054]; TUBB4B (BioGRID) [PMID 35271311]; TUBGCP3 (BioGRID) [PMID 33957083]; TUBGCP6 (BioGRID) [PMID 33957083]; TXN (BioGRID) [PMID 35831314]; TXNIP (BioGRID) [PMID 27437069]; U2AF2 (BioGRID) [PMID 35831314]; UBE2M (BioGRID) [PMID 28581483]; UBE4B (HPRD) [PMID 15189447]; UFL1 (BioGRID) [PMID 32807901]; UNC93B1 (IntAct/BioGRID) [PMID 30833792]; URGCP (IntAct/BioGRID) [PMID 28514442, 33961781]; USP11 (BioGRID) [PMID 33957083]; USP14 (BioGRID) [PMID 30425250]; USP19 (IntAct/BioGRID) [PMID 28514442].
DNAJC7 interacts with VCAM1 (IntAct) [PMID 22623428]; VPS13A (IntAct/BioGRID) [PMID 26496610, 28514442, 33957083, 33961781]; VPS13B (IntAct/BioGRID) [PMID 26496610, 28514442, 33957083, 33961781]; VPS13C (IntAct/BioGRID) [PMID 26496610, 28514442, 33961781, 35271311]; WDR19 (IntAct/BioGRID) [PMID 28514442, 33957083, 33961781]; WDR35 (IntAct/BioGRID) [PMID 28514442, 33961781]; WDR41 (IntAct/BioGRID) [PMID 28514442, 33961781]; WDR6 (BioGRID) [PMID 33957083]; WDR62 (IntAct/BioGRID) [PMID 28514442, 33957083, 33961781, 35271311]; WDTC1 (BioGRID) [PMID 37689310]; WWOX (BioGRID) [PMID 30619736]; YWHAZ (BioGRID) [PMID 35831314]; ZRANB1 (BioGRID) [PMID 35944360].
DNAJC7 is in a complex with HSP90AA1 (CORUM) [PMID 12853476]; HSPA8 (CORUM) [PMID 12853476].